Gene list: GOMF_MERCURY_ION_BINDING
Species: Mus musculus
Database: MSigDB 2026.2.Mm, GO molecular function
Description: mercury ion binding
Exact source: GO:0045340

Members (9):
- Fn1 (fibronectin 1)
- Gpx3 (glutathione peroxidase 3)
- P2rx2 (purinergic receptor P2X, ligand-gated ion channel, 2)
- Park7 (Parkinson disease (autosomal recessive, early onset) 7)
- Plscr1 (phospholipid scramblase 1)
- Plscr1l1 (phospholipid scramblase 1 like 1)
- Plscr2 (phospholipid scramblase 2)
- Plscr3 (phospholipid scramblase 3)
- Txnrd1 (thioredoxin reductase 1)
